# positive regulation of protein binding

Organism: Canis lupus familiaris
Source: Gene Ontology annotations
Aspect: biological process
Evidence codes: ISS sequence or structural similarity

Any process that activates or increases the frequency, rate or extent of protein binding.

Genes annotated directly (1):
- RAPGEF2 (Rap guanine nucleotide exchange factor 2): involved in, ISS

Identifier: GO:0032092
Synonyms: up regulation of protein binding; up-regulation of protein binding; upregulation of protein binding
Parent terms: is a regulation of protein binding; is a positive regulation of binding
